Organism: Homo sapiens
Source: DSigDB
Evidence: approved drug, PubChem bioassay activity

Targets (15):
- TUBB3 (tubulin beta 3 class III)
- TUBB8 (tubulin beta 8 class VIII)
- TUBA1C (tubulin alpha 1c)
- TUBB1 (tubulin beta 1 class VI)
- TUBA1A (tubulin alpha 1a)
- TUBA1B (tubulin alpha 1b)
- TUBB2B (tubulin beta 2B class IIb)
- TUBB6 (tubulin beta 6 class V)
- TUBB (tubulin beta class I)
- TUBB2A (tubulin beta 2A class IIa)
- TUBB4A (tubulin beta 4A class IVa)
- TUBA3E (tubulin alpha 3e)
- TUBB4B (tubulin beta 4B class IVb)
- TUBA3C (tubulin alpha 3c)
- TUBA4A (tubulin alpha 4a)

Compound: CABAZITAXEL
